Organism: Mus musculus
Source: miEAA, miRTarBase mature

microRNAs (1):
mmu-miR-425-5p

microRNA set: Tmem74
